Disease: autosomal dominant dyskeratosis congenita 2
Species: Homo sapiens
Database: Alliance of Genome Resources disease annotations
Description: A dyskeratosis congenita that has material basis in an autosomal dominant mutation of the TERT gene on chromosome 5p15.33.
Identifier: DOID:0070016
Synonyms: DKCA2
Parent terms: is a Autosomal Dominant Dyskeratosis Congenita
Evidence codes: IAGP association of genotype and phenotype

Associated genes (1):
- TERT (telomerase reverse transcriptase): implicated, IAGP
